Organism: Homo sapiens
Source: Harmonizome dataset HuGE Navigator Gene-Phenotype Associations
Set type: phenotype
Association: gene-phenotype associations by automated GWAS curation
Measurement: genetic association by text-mining

Genes (220):
ABCB1, ABCB11, ABCB4, ABCB7, ABCC1, ABCC10, ABCC12, ABCC2, ABCC3, ABCC4, ABCC5, ABCC6, ABCC8, ABCF1, ABCG2, ACE, ACVRL1, ADH1B, ADH1C, ADIPOR1, ADIPOR2, ADRB3, AGT, ALDH2, ATIC,
BID, CASP10, CASP8, CCR5, CD14, CD209, CFLAR, CFTR, CIDEB, CTSC, CXCL8, CYP11A1, CYP11B1, CYP11B2, CYP17A1, CYP19A1, CYP1A1, CYP1A2, CYP1B1, CYP20A1, CYP24A1, CYP27B1, CYP2A13, CYP2A6, CYP2A7,
CYP2B6, CYP2C18, CYP2C19, CYP2C8, CYP2C9, CYP2D6, CYP2D7, CYP2E1, CYP2F1, CYP2S1, CYP39A1, CYP3A4, CYP3A43, CYP3A5, CYP3A7, CYP4B1, CYP4F11, CYP4F12, CYP4F2, CYP4F3, CYP4F8, CYP4Z1, CYP51A1, CYP7A1, CYP8B1,
DCSTAMP, DFFA, DKK1, DPYS, EGFR, ENG, F5, FADD, FAS, FPGS, GGH, GNLY, GSTA1, GSTM1, GSTP1, GSTT1, HAVCR1, HFE, HLA-A, HLA-B, HLA-C, HLA-DMA, HLA-DMB, HLA-DOA, HLA-DPA1,
HLA-DQA1, HLA-DQB1, HLA-DQB2, HLA-DRA, HLA-DRB1, HLA-DRB5, HLA-E, HLA-F, HLA-G, HLA-H, HS3ST3B1, ICAM1, ICAM5, IFNG, IFNL3, IFNL4, IL10, IL1A, IL1B, IL1RN, IL4, IL4R, IL6, LMAN1, MAN1B1,
MBL2, MCL1, MIF, MS4A2, MTHFR, NAF1, NAT2, NPY1R, NPY5R, NR1H4, PNPLA3, PON1, PON2, PON3, PRKCSH, PRNP, PSMA3, PSMC5, PSMC6, PSMD12, PSMF1, PTER, RFC1, SDC4, SEC63,
SERPINA1, SERPINB3, SERPINE1, SIAH1, SLC10A1, SLC10A2, SLC13A1, SLC15A1, SLC15A2, SLC16A1, SLC19A1, SLC22A1, SLC22A2, SLC22A3, SLC22A4, SLC22A5, SLC22A6, SLC22A7, SLC22A8, SLC22A9, SLC28A1, SLC28A2, SLC28A3, SLC29A1, SLC29A2,
SLC29A3, SLC29A4, SLC39A7, SLC40A1, SLC44A4, SLC5A6, SLC6A4, SLC7A5, SLC7A7, SLCO1A2, SLCO1B1, SLCO1B3, SLCO1C1, SLCO2A1, SLCO2B1, SLCO3A1, SLCO4A1, SLCO5A1, SOX14, STAT6, SULF1, SULT1A1, SULT1A2, SULT1B1, SULT1C2,
SULT1C3, SULT1C4, SULT1E1, SULT2A1, SULT2B1, SULT4A1, TBPL1, TERC, TERT, TF, TFR2, TGFB1, TLR4, TNF, TNFRSF10A, TNFRSF10B, TNFSF10, TPMT, UGT1A1, VDR

Gene list: Liver Diseases
